# RUNX3 (RUNX family transcription factor 3) (part 1 of 3)

Organism: Homo sapiens
Source: TFLink, small- and large-scale evidence

Targets (9614):
FANCA PPP1R14B SLC34A1 ACTN3 ST3GAL3 PLXNB2 NUP214 RPLP2 PALB2 RFC1 COL9A2 AFDN NLRP1 PINK1 LRFN2 TP53INP2 CDCA4 RAP2A CCNH ANKRD40 CIAO1 MFAP1 TRAJ12 KMT5C ABCA6
DCP1B AGTPBP1 YJEFN3 SFXN2 COPA TMA7 VIRMA TMCC2 RPL30 CH25H CCN5 CNOT9 BIN3 ZBED6 ARPC5 CNOT11 ARID5B C8orf82 RFTN1 RSL24D1 MAT2B CXorf38 CCDC91 ANKS6 ZNF222
POLB NOP14 CDC25C DECR2 ZNF224 ZNF347 POLR2K BICDL1 ERCC4 SNTA1 GALNS ZBP1 RNF34 MFF EPC2 SENP1 ENY2 RTTN CFAP97 WDR62 GON7 TTLL4 PAK2 ARMH3 ZNRF2
PLEKHH1 RPS8 MANEAL PKD2 MEF2B PAIP1 ARID2 SIGLEC14 ATP6V1B2 ANXA4 MNDA HMGXB3 GLG1 KCNJ2 CPSF7 STX11 TRAJ18 GRIPAP1 AGO2 BYSL SMAD7 FAM91A1 CBX5 HNF1B PDS5B
HK2 SYNRG C21orf91 DOCK2 ADGRG7 MAP7D3 ATP2A2 OFD1 AGPAT3 EIF2AK3 OBI1 DHRS11 ERMAP RPS12 GZMA PKIB P2RX5 NTRK2 NUDT16L1 TDP1 PHF5A NABP1 CCDC146 PAPOLA HSPA9
VPS29 TAS1R1 RAB7A TMEM179B SLC25A23 PCMTD2 TMTC2 DISP3 CDK5 SYNM RBM20 PELP1 ASDURF ZNF425 RTF2 PSEN2 EMC1 GIGYF1 TAPT1 CAPRIN1 MRPL44 RAB28 ZBTB24 CBLN2 DYNC1LI2
MC5R E2F5 ATP8B2 C22orf46P MRM2 WNT7B CDKL3 TBPL1 ADK SF3A3 TRAF3IP3 KLLN FOXJ3 LY75 ATXN7L1 MTUS1 PPIP5K2 DSE TMEM259 LIN37 IKBIP SETD9 HACD2 ICE2 PIP4P1
H2BC17 TENT4B H2AZ2 MAP1A GLIPR1 MNS1 RAC1 NPNT ALDH5A1 TMEM150B AURKA HGH1 BAHCC1 HHEX UBE2D3 SAR1B MTDH MARCHF1 MOB3C CLDN22 AUTS2 CUL1 GPR82 TMPRSS13 CDKN2AIP
WASHC3 KDM4D TGS1 TMEM140 NCLN HECW1 BACE2 ERP44 MTERF4 ACP1 UBE2Z MITD1 DAPK1 FAM193A GET1 SYS1 SYTL3 ZNF83 THUMPD2 DPYSL2 NIPSNAP3A PATL1 GNAL ZNF440 ZNF766
CPNE7 STAU2 DDA1 CYTH1 KIF17 S1PR1 ZBTB22 SIGLEC10 BPNT2 G6PC3 AVL9 SRBD1 CIITA NDUFA6 TEX48 DTD1 GART GFM2 EHD2 NEUROG2 ARHGAP25 AKT2 HEY1 TMEM71 GIGYF2
HIC1 YIPF4 CEP20 POLR3E GPR107 ZBTB45 KBTBD4 OSBPL3 CPSF1 AGA MYBL1 SEC13 ARHGAP40 MTMR9 RNF44 SH3GL1 ARL6IP1 STK36 EXOSC6 CENPN CSAD DCAF1 PLEKHA4 SRM KIF15
POLR2C DRG1 NAA40 MSRA RAB2A SIK3 RIT1 CNPY3 TMEM221 TM9SF2 MANBAL TASL TLR5 UBIAD1 RSAD2 WDR77 ZNFX1 COG1 KIAA1328 TRMT13 TACSTD2 FOXN3 WNT5B RPS13 COA4
TRAF6 DHX32 TBC1D2 MAP3K4 EFHD1 SUCO SRCAP LEKR1 XRCC3 ZNF286A NEIL2 TRIM31 SNX19 CIB2 C1orf50 CRYBG3 GATB IGLJ5 BUD23 CLCNKA PTHLH LSM6 ADO CTU1 ZNF800
FPGT PAFAH2 HCFC2 PPAT NOLC1 TOGARAM1 SEMA4B CRELD1 CRY1 AKAP1 GPR160 TTC9C PEBP4 FMR1 RPS18 RNF149 FAM50B CAMLG PGRMC2 TRIM46 ZNF346 FEM1A WDR87 VWA5A ARHGAP1
PSD4 LRP10 HAUS8 NUTF2 KCNA2 IL6R FANCD2 METTL15 RAPH1 ZBED11 YWHAE MYL6 ZEB2 SLC37A2 UBE2D4 TLN2 CFAP276 SIGMAR1 ZBTB10 ZNF551 FABP9 TLCD4-RWDD3 MTMR4 ZNF485 ASPHD2
CGRRF1 TPRX1 LEF1 ZWILCH PPP1R11 BTF3L4 SLC38A9 SPTAN1 NME9 RPL36 SLC43A2 TREX1 PLCG2 DXO PIWIL4 TSEN15 GBP6 PDE4B PLAA CREB1 TUBA1C ANKS1A RASSF4 STAM2 PLLP
EXOC2 DEPDC4 HSD11B1L RFX7 EARS2 DDB2 FIMP1 UBE2R2 AMZ2 MAST4 NOP10 PDK3 ABHD12 NRG2 GABARAP PPP1R3D UBE2V1 ZNF541 PA2G4 ATP1B3 UCKL1 FAM107B PDCD11 MAOA TPM1
ATF7-NPFF CRIPAK R3HDM1 SLC3A2 PTPN4 TBX6 DHFR2 SLC16A7 PLVAP TRIM34 RHOG PEX11B CDKAL1 C6orf62 GAS1 ZNF181 SUPT6H PEX12 SERPINB8 CD37 GRHL3 NAT1 SUPT7L ZNF775 PBX1
NOA1 MRPL48 HAPSTR1 KRTAP5-10 ADAM28 SLC35E2A CCL4L1 MS4A7 A2ML1 MGP SAMD10 HPF1 NUFIP1 MYO9B CEP128 CDK5RAP3 SLC35H1 SMIM10 CCND1 RHBDD1 RPL21 MICOS10 CFAP65 C2CD2L SERPINE1
SDE2 SEC63 MIEF2 CCDC47 CEP290 SHC4 TRANK1 SNRPD2 CEP57 KAT7 NKAIN2 PAX5 GOLGB1 CREM ATF6 ARIH1 MSANTD3 PUM3 TSACC PHB1 SMAD6 PMEPA1 FAR1 MRPL42 TSLIG1
FKBP7 PMS1 TUBA4A WDR35 STK11IP KCNH4 PSMD6 POGLUT2 ATG16L1 SGPP2 CDIP1 FTO WDR1 CRLS1 ARIH2 CDCA5 RFLNA HAX1 ADH5 CLASP2 MCFD2 LSM11 TNS1 MED17 CYP2E1
SART3 C7orf25 SKIC8 NDUFB8 ZNF500 UPRT ORC4 SCN2B UBXN6 FBXW5 ITGB2 HSPA1B AK7 ZNF165 INKA2 FAM8A1 ARSI GFOD1 ZMYM2 RCC2 FSAF1 RBM22 EEF1AKMT4-ECE2 YPEL5 NCALD
SLC6A6 PNISR C16orf89 GNA13 AURKAIP1 PSMF1 MATCAP2 WDHD1 UBXN2A WWP2 DMXL2 CEP85 RUVBL1 TXLNG SULT6B1 SEC22B KIF23 HLA-DOA OGT ENOPH1 LGR6 CFAP298 IDH3G PCSK7 SPIN4
TNFSF4 MFSD6 MORN4 SCRN3 ENDOV TMT1B PRPF38A RPS11 TMEM80 USP13 PPP3CB LYPD5 CNOT6 DET1 H2BC15 KIAA2013 TMEM222 DHDDS MRPS30 PKM C6orf89 MED9 C20orf96 RAB40C CWC27
EHD1 RHOB SAMD9 HMHB1 BRD2 RPS10-NUDT3 NUCB2 SLX4 NICN1 CDK3 ADRM1 ACBD6 BLOC1S1 HAUS2 M6PR LTC4S PCDHGB7 COPS3 TLNRD1 MRPL52 HMGN1 PROCA1 SLC66A3 TNFSF9 BCR
ATOSA H2BC13 MNMIP1 FOCAD SHLD1 ABCA4 ZNF207 SNX17 SCT PIK3R6 UBE2V2 TRBV25-1 CCDC110 PYM1 TIMM22 ALKBH2 H1-5 BPGM SLC38A6 ASB6 ENDOU NOL7 SYT4 PDZK1 DNLZ
ZNF254 METTL2B CDR2L ING1 LTAP1 KANSL1 ZNF185 EML5 POMT1 ZNF787 TGIF2-RAB5IF GALNT7 ZNF268 UBFD1 ACSL1 E2F8 BATF2 ZNF585B ZNF407 STRN4 KIF27 TOR1B FAM131C MYORG MCCC1
SSR4 NSFL1C IMMP1L ANXA1 SIX5 ARL2 ENTPD1 NCEH1 ATL2 DDX23 WDSUB1 PLAGL1 PPP1R15A GPR84 ARMCX5 CHRAC1 BAZ1B PGBD1 XPO6 PTCD3 C20orf204 TRAJ22 TPMT CEBPA ST20
SERHL2 SNRPA1 VRTN HYCC2 INSL6 ASB10 MAPK10 LPAR2 STIMATE-MUSTN1 ANKHD1-EIF4EBP3 PTPRO TRAJ29 LTO1 SRSF11 RAB5B SAC3D1 TYW5 RCAN3 AIG1 CHMP7 SPATA7 RC3H2 ISG15 METTL16 EDN2
KRAS RNF135 GTF2H2C RBM42 TBCD TRIM44 NXPH4 DELE1 MRPL54 POC5 SRR ZNF26 HSFX3 COMMD3 INPP5K SMDT1 HPS6 SDCBP2 ARSG NAP1L5 SPACA5 DYNLT1 LITAF TMEM116 NSMCE3
MAGOHB FOXK2 SESN3 NID1 TRIM39 GPNMB P2RY1 MKNK2 TMEM177 SCML4 KIAA0319L SUCLG1 RTBDN GTF3C2 UFL1 TRAJ19 ZNF527 CD48 RB1 GRIK4 ZNG1C CTDSPL SERPINB2 SLC38A1 DDX47
GLIPR1L1 QKI PROC ANTXRL AFTPH NANOS3 METTL21A PTPN13 CLIP2 REC8 RECQL4 SYDE2 TCEANC DUSP10 DENND4A PAFAH1B1 FBLN1 FAM222B SLC38A7 GPANK1 PYCR3 GDA TRNT1 CST7 FCAMR
S100PBP EIF3G ZC3H4 SMIM26 ZNF521 PIGB CNOT12 MAP9 FAM131A LOXL3 B3GALT6 CHCHD3 PRR4 TNFRSF13C SCAND3 ZKSCAN7 HSPA14 FANCG DECR1 SPAG1 SUGCT ZNF738 LIG4 ADPRS SLC15A4
HLA-C TFG CTNNB1 PSMC6 LRGUK BEST1 GLRX TSC22D2 ADPRM IRF8 KIAA0586 LHB SH3YL1 IFNG ARHGAP15 PGAP1 SLA2 PGK1 ACSL4 NEIL1 STAT3 SELENOI ZNF658 ZNF470 MASP1
URB2 SP3 COPS7A EXOSC1 MICAL1 PHTF2 GRAMD1A ARHGAP26 CTSZ TNIP1 RP1 PKN2 SIRPB1 TOMM70 TRAK1 UBE2F-SCLY DENND2A CRYZL1 TTC14 EMSY ZNHIT1 MRPL20 TIMM23 EZH2 NOL9
DRC2 CSKMT TRUB1 FAM219A ISX CCDC50 GPN2 HS6ST1 RIPK2 DCTN5 AP3B1 GPR21 JPT1 KDM7A FYRD1 SAT2 TUT4 BAX UMODL1 TASP1 TMEM50B ZNF384 DHRS7B LINS1 DOLPP1
AARS1 AMDHD1 NUP43 RNF113A STAT5A LARS1 GDI2 GPRC5C LYSMD4 NFASC ABI3 FAM227A OTUB1 SMU1 FLOT1 MRPL12 SSR3 CALM1 KIF21B UBE2W PTPN23 ZNF394 CLEC16A HAAO E2F6
HLA-DRB1 PAWR KIFC1 PPM1L VAV2 FARS2 TMEM59 RAB43 BLCAP MLH1 INSIG2 DNAJC18 PSME3IP1 TFB2M HSD11B1 NDOR1 MGME1 SSH2 FBXO8 MAP3K20 HPS1 SLC12A8 CCDC28B VMA22 FAHD2A
NSUN3 SLC25A4 VWA8 VPS52 CCDC71L ZNF507 SUFU ODAPH TRIP12 ACTMAP FGD6 STOML2 GOLGA7 FBXO32 DGAT2L6 KCNC4 AREL1 GPAT4 UPP1 CUX2 APH1B SMARCA2 SLC48A1 DPH3 RNMT
SPSB3 KLHDC2 H2BC14 RCN2 SCRT2 MSL3 MOB3A TMEM53 RPTOR RNF215 NEURL2 SNIP1 KLHL17 IFIT2 MYLIP ASB2 NDUFAF5 PPP1R12C DTHD1 SNRPB2 ACP2 SUGP2 DNASE1 ARFRP1 ACAD8
ELP1 ID2 TRAPPC2L SFPQ ANKRD13B STIM1 AKAP6 BCDIN3D INTS4 TMEM131L SRGN COQ9 CCDC137 ZNF580 MASTL SNRNP48 CCDC169 SEZ6L THAP9 ANKIB1 SLC67A2 MTFR2 KHK GPN1 PRRG4
PSEN1 EPS15 RPL22 HOXC10 SCARA5 ADHFE1 DDR2 CCDC197 NEUROD4 BEND6 INO80E TRIM26 CDIPT ZNF543 CCDC134 HERC5 ZNF169 STK3 SLC17A5 TMEM235 RHBDF1 UBD SNX1 ENKUR NOC2L
ZNF736 MRPL13 AKIRIN2 SYT7 DUSP8 PARP8 DDX10 SLC26A2 DDX39B CCR5 ETF1 AHCYL2 LMNTD2 TPST2 ABR EIF4G1 CCT6B NR1I2 SNRPC DTNA BAK1 TIGD4 HSD17B1 EXD3 XTBD1
IFT27 CMTM3 TIAM1 MARS1 RSRC1 ADAP1 NAPSA TAF6L GTF2H1 EEF1AKMT4 SLC16A13 ZNF30 HSPBP1 PIGZ NSMCE1 FAS DCAF7 TPM4 ENO4 BZW2 PKIG SEMA6C DNAJC25-GNG10 TRAJ11 ADAMTS17
VWC2 UPF2 DBF4B ETV7 NSMCE2 BTG2 DEK PAXBP1 DDAH2 NCAPD2 THSD8 DYRK2 MPZL3 OVCH1 SKP2 CASS4 MAP3K3 ALG14 DPH1 HBEGF CLASRP AGFG2 ZSCAN31 AKAP8 ACIN1
GTPBP10 KIF20A SP2 GPX4 CHAF1A RICTOR WIPF1 GCFC2 CDV3 LRRC61 ACOX3 FLVCR2 DNAAF2 RPS6 NUBP1 CCDC9 MBIP ZNF611 NDUFS2 SNAPC4 ACKR2 PPP2CA FEM1B DNAJB11 MEMO1
SGTA RAB3GAP2 TLN1 COXFA4L3 ORC3 PTGS2 AQP3 KLK10 SIL1 STOML1 MARK3 SNW1 FHIT TPM3 ZNF524 GAS6 KBTBD6 FYN NCOR2 KRTCAP2 LST1 CCL4 SLC2A2 LUC7L MCM7
ATAD5 SKAP1 HP1BP3 VIPAS39 STAP1 SLC25A24 PHF24 AGBL5 ZNF646 ALKBH6 USP8 TSLIG2 MIA3 PCDH1 MBNL3 PANK2 RIOX1 XAB2 WDR83OS DPCD TEX9 LZTFL1 SEPHS1 ZSCAN22 PKD1
ZNF404 LHFPL2 PARP3 SUPT4H1 MICU2 IFIT1 NFE2L1 ARID4B GPAM NR3C2 F5 BUD13 PSIP1 IKZF3 PRDM1 HSPA4L VAMP8 GNS CEP55 TMEM208 RNF8 MEPCE MAU2 SLAMF1 LYSMD1
LIN7C SSBP1 CHD3 ZNF48 PDIA5 SSBP4 GSE1 TUBA1A TTLL10 ZSCAN32 POLA1 PCDHGB2 CGAS P3H2 LIG3 PFN1 CD2BP2 FBXO11 GCDH ATN1 H1-2 GAB1 GTF3C3 NKIRAS2 RASA1
ANKRD52 GAPVD1 BCCIP DYM ZNF641 SPA17 KCTD17 PRICKLE1 RUNDC1 TMEM217 HACL1 PLEKHH2 SFI1 NDC80 GARNL3 NDUFA3 RHEBL1 ACTR2 HTT HLA-A ATAD2 TOMM6 NOP16 TNIP2 RBM8A
FBXL13 ISG20 SFT2D2 SPATS2 MAP4K5 TYW3 TMEM256-PLSCR3 ITPRIPL2 HDAC2 PTPN7 POLR1D KIAA1958 ZBED3 TRAV5 PHTF1 BAIAP3 PHGDH FOXK1 ZFYVE1 RPS3 WDFY1 AMIGO3 ZNF773 HIPK1 TOMM20L
FAM110A RASSF9 PPP3CC CFDP1 TAS2R30 MMRN1 NEMF POLDIP3 FANCE PPIL3 RTL9 WASHC2A CCNG2 GCA MAPK9 GTF3C6 YLPM1 NXF1 SP140L APC LAMA3 GLTP FAM168B TNIK PRR25
NCR3LG1 TMSB4X ZNF584 TLE4 TMEM41A LRRC3C NEMP1 CGB2 OR4D11 LRRC71 EMC9 FAM120AOS ARHGEF37 YTHDF1 CLIC2 SLC20A2 S100A5 TRAPPC2B SCO2 RAB20 ATAD1 TADA3 INKA1 HPCAL1 DCUN1D3
RAB39A ACAD10 ITPRIP ATP6V1E2 ZNF292 SHISAL2A SH3BGRL3 ACVR2A ALDH3A1 PATL2 GOLGA7B IRF4 FBXO3 MAB21L3 SBNO1 IFT172 HHIP PSCA KNSTRN ZBBX ERICH3 HSBP1 TMEM272 SLC26A4 RALBP1
RILPL2 CGN BUD31 KRTAP7-1 GSTCD MPND SLC7A6OS POLE4 CHST2 UBC AKAP10 PEAK1 PARP15 SKA2 ZNF672 RNF7 MTTP IFITM1 PANK4 RPS6KA2 IZUMO4 TBC1D10C AGO3 SIRPB2 ADAM9
SMARCAD1 PTAFR TANGO2 FBXL2 SMYD2 CCT3 CACHD1 ATP13A2 GPATCH3 TUBB B4GALT3 ARPC2 EFNA4 KRABD4 KMT2C NDUFS6 CIROZ IL19 HNRNPL MRPL28 ZNF514 KIFC2 SREBF2 ZBTB11 UPF1
NPTX1 CXCL11 GAPDH GRAMD2A TEX15 TRMT5 RPL13 PHF21A ITSN1 EHF FAM3C KPNA4 SAXO5 CENPP TMEM205 TREX2 LVRN EDEM3 ILKAP GMCL1 NDST2 IPPK ATP2A1 ZNF740 CTTN
RASIP1 STRADB FTH1 CEPT1 ZNF616 POU6F2 IL1RAP CCL19 LBH NCOR1 TRMT1 BRIX1 IFI16 PWWP2A ZNF324 RPL13A CNOT1 CREB3L4 ERAP1 B3GALNT1 CRCP RPL7L1 ANKRD42 ASAP1 CUEDC1
TLK1 CHRNA5 DDIT4 HOOK3 ACBD4 PINX1 DNAAF9 FBXL8 PHACTR1 TCEAL1 MINPP1 DNM1 ATP1A4 NAP1L2 IFT22 BCLAF1 ANP32E BTBD2 RASSF5 IRF2BP2 OTULIN PRCD RAB5IF PHIP CDK8
EFCAB6 C3orf49 RCCD1 RPS21 KLRD1 PCDHGA9 FIBP PRXL2B NME2 ZCCHC7 SLC35A3 SSRP1 ALPK2 STIM2 TTC3 GBA1 ARID5A HAUS7 C1orf185 C1QTNF6 MISO1 RCN3 ZFP62 HTRA2 URI1
SLC35F1 RETN KDSR ASIC1 ADAM17 SHF BBS10 GRHPR CCDC14 DPY19L4 PIGO PDE7A RIOK1 ARHGAP30 NF2 VMAC CDK13 POM121C OR2B6 PRMT7 ITFG1 EIF2B5 ZNF559 ARFGAP1 ZNF696
ATP5MC1 RNASE11 ACTR10 ARF6 WDR75 TDRD10 C18orf21 RPN1 DDHD1 ASPM SON GMIP CNIH4 SDHA VAPA PPP1R8 RMND5A IRF2 CHD9 MRPS7 TMEM156 HIVEP1 SDHB CENPF FBXL18
SPRY2 TLR10 NMT2 RTEL1-TNFRSF6B NAPRT RNF31 ITSN2 SLC39A8 DOK2 HSPH1 POLR2L CFAP52 PARN IGLV3-32 HSD17B12 UBL7 INTS8 ANAPC4 PSTPIP2 N4BP2L2 ELF2 EIF4E LUC7L2 ALKBH4 USP22
ARCN1 DST CNNM2 PTMA TTLL11 PFKP DGKQ VPS13D MMP9 MDH2 DRC3 APOL6 ZNRF1 TRPV2 CLPB CEP135 NDUFB1 MICOS13 NPEPPS MLLT3 DNAJC16 DUT FAM89B UBQLN4 CFAP298-TCP10L
IGLV3-25 PFDN6 PSPH NIBAN3 CSNK1A1 UBXN10 N4BP3 PDCD6IP RGS14 R3HCC1L ARHGEF2 LSG1 HCLS1 ACOT8 SNRPD1 VDAC3 TLR6 PTPRC KYNU NCK1 SRRM5 METAP1 WDR12 FAM199X LSM1
LRRC58 DCDC2 TRMT2A C1orf21 SMARCD2 NR1D1 ISL2 FAM149B1 ANAPC16 FAM9B UBE2Q2 TPX2 TOP2B HDGFL2 ANO3 ABCD3 PTOV1 CAPG CORIN NUFIP2 TTC34 DHODH CIRBP SF3B3 ARMC9
SLBP IARS2 PARK7 PIDD1 KCNH8 FAM156A CENPW SPCS1 ZNG1E ZNF780A PAFAH1B2 SERTAD2 CMTR1 ATR YARS2 AZIN1 DTD2 OPN3 TNFSF15 TGOLN2 GTPBP4 UBLCP1 CPED1 MRPS35 FLT3
SLCO4A1 ZMYND10 OR4X1 GPHN ZNF544 GLUD1 E2F1 RAB13 FBXO6 IL2RA IQCH RTL3 SORT1 RFXAP LPAR1 SCYL2 ZSCAN2 TTC21B UHRF2 GPCPD1 PPFIA3 RELA RPS23 RAPGEF5 ZNF317
CBLL1 PIN4 TK2 TXNRD1 TMEM175 PLP2 GEMIN5 CEBPZ COA8 MED30 SETD3 PCYT1A FTL PIH1D1 DONSON ACTG1 TRAJ21 CD69 MED1 VPS13B TRDMT1 SSTR2 CALCA NUP205 ARL6IP6
POLE2 RPS17 SLC12A2 ACSS1 TMX4 TMC4 DCAKD PBX2 CCDC15 EML2 UGCG SYCP2 GATAD2B WDR89 TK1 DOHH TBC1D31 TRA2B EEFSEC ZC3HAV1 PGAM5 DCTD CRNKL1 DNAL1 RAB12
NUDT6 RAB3D RBSN ARL5B C1D CLNK ERN1 CDH15 ANKRD28 PLA2G4C NAF1 CHMP4B PSMB1 SH3GLB2 SRRT TUBGCP5 PSMC3IP RAPGEFL1 HROB FAM9C TMEM43 FGFBP3 PTK7 DLL1 TGDS
FMO5 C19orf81 CD40 METTL18 YWHAG ZNF594 CHCHD5 C2orf42 ARL8A RNF10 SLAMF6 SMAD2 MTA3 DGKD FBXO38 RNF217 MTMR10 PRKCD PARS2 LRRC28 RFC2 EML3 RAB11FIP3 SLC2A13 TXNRD2
HNRNPA2B1 RNF216 RABEPK FXYD6 EFNB1 FAR2 PORCN PTDSS2 CEP43 GNAI3 SIRT6 C5orf52 USP7 CREB3 RABEP1 MARK2 DHRS1 CIAO2B PLEKHG2 RNF207 MAVS EBP CDC50A POFUT4 LSP1
ARHGAP4 DNAJC30 PPT1 JMJD4 RNASET2 FAM168A RPS14 ABCG1 MRPL21 CCDC136 GIPC2 LILRB1 ARL15 TOE1 SLC25A53 RAP2B MAPK7 DYNLT2 MAPK3 BCL9 FCRL6 LRCH4 TEX22 CCR9 YWHAH
DNAJC11 MRTO4 DENND10 TET2 TCP11 CATSPERD H2BC11 CD96 PPP1R13L ARFIP1 EFTUD2 ZDHHC1 CDK6 ANKRD24 ATF3 ZNF774 DR1 CPSF3 PLD6 IWS1 CMSS1 CHLSN TG TMTC4 CTC1
MMACHC NFKBIZ SLC25A32 BAP1 RTL10 METTL27 ZBTB35 CCR7 PTRHD1 PIM1 GFOD2 UROS TMED1 SPATA4 PRPF8 ZNF45 CYB5R3 MMP23B PPP1R12A FCGR2A TRIM41 DPF3 DHX34 DENND11 HFE
PFDN4 TCAF2C PPP2R1A ANG SYNGAP1 ARNT ARMH1 SPOP MX1 MT1M HEXD HENMT1 TMEM45A GALC SLC19A1 SH3BP5L RAMP1 GOLGA3 RDM1 INTS1 PRR12 GPR108 DLAT PDE6D SMPD4
RARS2 GNL1 NFE2L3 SLX4IP DCLRE1C PIKFYVE ABLIM3 MRPS18B ALG8 DNAH14 CCER2 PGM2L1 PTGR2 RGS2 PDZD9 PNN EIF2AK4 TYROBP ANKEF1 IL32 WWC3 KRT18 ECD HINT1 CSNK2A1
ZBTB18 PHOSPHO1 TMEM131 USP24 USP28 DENND1C WDPCP SYNJ2 IFIT3 PACSIN1 PDE7B CHST13 RBFOX3 SUCLG2 CNTN4 ALG3 STK10 MIER1 RGS9 LARP7 ERH DIO2 CCNB1 KRABD3 PAK3
TUBGCP3 PDHB ATAD3A SLC35E1 MRPS5 DCTN1 RRAS NUP155 AMACR HTR1A DEGS1 ATF6B ZNF638 PLAC1 SMARCAL1 KEAP1 PI4KA MCRS1 C15orf40 HPS5 ALS2 TBC1D22A LYL1 ZBTB37 SLCO2B1
OGG1 SZRD1 C14orf93 GATD3B GPR132 TPGS1 BBLN PGD KLF5 RAB5A ATP6V1C1 BPHL GALNT4 TREM1 SLC24A1 MAT2A RPL34 CELSR3 PHF19 FAM181B CINP ETV6 INTS7 TRIM61 DNAJB12
TRIM47 CYB561D1 POU2AF1 TMEM52 LMBRD2 RINT1 BAP18 MSL1 TRABD H2BC18 POLR1A DISC1 UBA5 ABHD14B CLCC1 SCAF4 TAOK1 PEX10 TMEM126B CTDSPL2 CD46 ZNF93 IFT54 BORCS8 THUMPD1
NPAT LTA4H TAF4B EVC PIBF1 KMT2A SDHAF2 SKI TEX10 MTX2 GTF2F1 TUBA1B PDSS2 BHLHE22 TGFB1 MICU3 GORASP2 KCNAB2 NLE1 CUL4B APEH RBCK1 MYL11 TMEM87A MRPS26
DENND5A RBM45 INTS5 DDX21 DNAAF11 RNF5 TLCD1 BLK SH2D3A CD1C PPP6R1 STEAP1 EGR4 RPS29 KLHL32 LNX1 SLC49A3 PPP1CC MCCC2 VASH1 TRIM23 ZNF587 TNFSF12 ZBED5 UBE2N
UST UQCC4 GSTP1 CYP20A1 SNRPB MAP1LC3B CLDN16 PDF OSGEP NVL SHBG TPST1 PLPP6 PICK1 SRSF8 ODF4 ABCB9 ADORA2A IGLC2 TRIM22 NEURL1 PRAM1 PTTG1IP RNF26 USP36
BUB3 TAF1B ZSWIM1 ZNF678 SF3B6 VSIG1 RRP1 NDUFB10 GNG5 ANKRD23 ENPP3 DRAM2 CLEC6A CENPC FSIP2 EMX1 SELENBP1 ENDOD1 CHUK ZNF398 POP1 MVK GTF2A2 SH3BP1 ZNF706
MED6 KIAA1549L PARVB CDCA7L LRR1 B9D2 PES1 MYO10 KRTAP2-1 KIN CUEDC2 PCGF3 CP CKAP5 CDK17 POLM H1-3 RPS6KB1 APOBEC3D ATF2 TRAJ49 REXO4 TIMM44 KCTD6 NFIA
SALL2 P2RY11 UTP23 ABCF3 RILP BIRC3 TNFAIP8 FBXW9 WDR53 BCS1L PRCP ZFHX4 FNDC3B SRP14 CHST10 TMEM108 TRDJ1 ENPP4 SLC30A9 IFNLR1 NAPB PDSS1 PCF11 THRAP3 NHSL2
PSMB4 CROT NEURL4 INPP5F CCNB3 ZNF335 LPCAT3 MAP3K12 ZSCAN25 RAB38 ANAPC10 PPP2R3C PCK2 DCAF8 SERTAD1 NDUFA10 APCDD1L SEC23IP PCDHGA11 URM1 HDDC3 APLN MAPKAPK5 TUBA4B NFYA
GNPTG SGK1 PPP1R15B INO80B PLAT SNED1 MAP3K8 DYNC2LI1 ETV5 ZBTB41 RBM15 DPP8 RMC1 GINS3 TMEM167A SERINC3 EBPL SAAL1 COMMD9 DNAJB1 PKN1 JAK2 XIRP1 RAPGEF1 DDX11
CCNI2 TRAPPC10 TSEN54 PFKFB3 TWF2 RHOT2 BCAS4 TSPAN18 RIMOC1 PPP1R3B CAB39 PUS1 FAM222A MEF2C OST4 CISH HSDL2 SLC16A11 PROKR1 SLC49A4 XCR1 GSK3A NRDC FLOT2 MRPL9
PIF1 ZNF627 EIF1B WIZ CCDC152 ZACN RAG1 UBE2B JAML ANAPC11 TRIT1 CTNNA1 SPN PIK3C2A VAMP1 HASPIN TRIO UBE2T XXYLT1 TTI1 PPIF SH3KBP1 GAN ZNF32 CLP1
FMN1 POLR3C APOBEC3B USP9X DCLRE1B TSNAX REPS1 SLC33A2 MIX23 FNDC11 SIRT5 CAP1 GAR1 MAP2K2 USP45 SP4 RGS10 TRAPPC8 SLFN5 KCNMB1 ZC3H6 CRIP1 GET4 ZNF597 TCAF1
ZNF366 RSPH14 ARL14EPL RRAGB MAGOH PLCXD1 ZNF91 HELQ TTC21A ZNF717 PCM1 PRELID3B PATJ RB1CC1 PCBD2 COX10 DDX54 STK16 ADARB2 JAK3 ADSS2 PHYKPL PPP2R5B ENTPD7 TSN
DCTPP1 ANXA3 YWHAQ PCNX4 HDX PHEX SUDS3 TRMT10B FAF2 C7orf57 POLG2 PAQR4 USF2 NEIL3 SUCLA2 ARID4A MOSPD2 CBFB PHKA2 RSPH6A INIP SLC25A10 FOSL1 RAD9B PSMA1
GLO1 PRAME LAIR2 LMNB2 MSH5 CLIC5 TMBIM1 CD19 NAPA POLR2J3 BTD PHF8 EXOSC9 TRAJ59 NIFK NUP88 FAM171A2 ARHGEF17 CAMK1G EFCAB14 DHRS9 DDX59 NUTM1 TRMT61A PLA1A
GPX1 IGHD3-9 PNPLA6 PDE12 PIGV NUCB1 NLRC3 CDC40 C17orf75 SETDB2 DGKG CDH24 ANKRD11 EIF2B3 RBM48 RANBP9 KMT5B TSLIG3C TBC1D14 EXT1 TENT5C MYO7B MCM3 LRRK1 TDG
ZNF784 USP30 CFAP418 CFAP36 NPHP1 UBE2F TRAM2 WDR82 NOTCH2 TUT1 EFCAB12 CASKIN2 TTLL1 GRK3 DPYSL3 N4BP2 OXA1L MRPL53 HMG20A MTHFD1 TRMT6 IFITM10 NPC1 CLEC7A TIPRL
CD58 RPL7A MFN1 KIAA1217 COQ8A RAB3A ING5 CXCR1 ACP6 SNAP29 NCF4 BKGD PEX7 NOL6 RPIA ZNF692 SCN2A ARTN MKKS CDK7 LMTK3 SCRIB ANKMY2 ELP4 CLEC17A
HOXA1 GABPB2 ASNS NAGA MMRN2 MAFB PCDHB9 NCKAP5L THADA HLA-F MED18 CCDC28A OSBPL8 MAP4 NAT10 MADD RFFL C9orf40 TRAJ56 SEH1L RPL23 CD300LB LIMK2 APOOL ACYP2
B3GNT7 SGO2 ZNF200 PTPN21 ZNF519 TFF1 TIPIN DRC10 RPL22L1 COASY KXD1 IL6ST CFAP53 ATP6V1D LIN54 SSH1 FDXR UBA52 KCNIP2 DPM2 TMEM63B PTEN ATP6V0A1 DSTYK CEP120
CCDC82 SPIN1 OBSL1 RGL2 DYRK4 TMC6 MIPEP SYS1-DBNDD2 SCFD1 PPM1B ABHD2 CD4 ZNF547 ZNF460 PXMP2 NAXD OSTM1 TAB1 SPRYD4 PNKD RBM3 TARS1 TCEANC2 DDX4 AKAP13
ZDHHC21 NTMT1 YDJC FBXO36 EHHADH ZNF837 ZNF286B EXOSC4 CACYBP LIN28A GDPGP1 CCN3 SLC9A6 TMEM209 ZKSCAN4 PDS5A KDM5C OSBPL9 SH3RF3 UFSP2 BICD2 KIAA1586 FUNDC2 NSMCE4A FBXO42
RPAP3 PLEKHA8 SDSL ESPNL PMPCB NDUFAB1 ELK1 H2BC21 HGSNAT IFRD2 MCM3AP SGO1 ABCD2 MYBPH EPSTI1 CPD PRMT2 MLEC TBK1 TNFSF14 ANKRD34B UBB DLX2 TAF1C EMC7
BBOF1 HSP90AB1 FAAP24 RHBDL3 DCAF15 GSK3B HEMK1 TAGLN2 PGM3 ZNF205 AMBRA1 YY1AP1 PHF11 DDN LAMP2 ODAD1 DEF6 CHMP1B MTURN TMBIM4 CHMP6 UQCC1 ADGRB2 STUB1 DNAAF10
POLRMT TYMP UIMC1 SMIM7 PRR14 HSF2BP LIMD2 ZNF276 PMFBP1 BLTP3B ZHX1 TAF1D FBXL19 CLDND1 BTG1 BRCA2 OPTN ATF1 PURA ZBTB7B ERLEC1 STPG2 PXMP4 HELLS REV1
RHEB ABI1 NDUFS4 ZSCAN29 RABL2B SYNCRIP GSTA4 TMEM101 AGBL2 SLC39A14 KBTBD7 FHIP2A KIF18A IL17RB APBB1 PCGF6 KDM5B SLC35B3 PPP4R3A ZNF517 PDLIM4 HINT3 HMGA1 HYI ARHGEF7
SGF29 QPCT HNRNPLL ARHGDIA RFK PRICKLE2 POC1A PMAIP1 SNRPA UFSP1 ANKRD20A4P SPEN CCDC40 ZBTB4 BRF2 SLC41A2 TBC1D30 OTUD7B NUP188 RERG NUB1 SKIL OARD1 FPGS SAT1
SH2D2A EEF1AKMT3 ZHX3 HMGCS1 H2BC3 TRAJ17 SLIRP GRPEL2 NIF3L1 RNF157 TNFSF10 CACNA2D4 LTBP1 ABRACL SNRPG MUC1 YJU2 DNAJC19 NSMAF MTFP1 RND1 MED26 DTWD1 PCDHB3 SMIM8
MADCAM1 SLC68A1 EXOC5 ROM1 STARD6 ASMTL AP3S2 RPL6 FNTA ABCA3 ATXN1L LIAT1 ZNF266 BBX DIAPH3 KDM3B ZNF768 MRPS18A PRR29 ZNF839 COG7 KNOP1 LRRC34 RPP25L TOLLIP
TOMM40 KLHL18 GALNT11 ITGAD TMBIM6 SPATA20 CTDSP1 VASP SFT2D3 CCDC30 WASL ULK4 NHEJ1 SLC51A STAT2 GTPBP8 DYRK1B ZNF239 SOHLH2 NBN TSSC4 RAP1GDS1 RNASEH2B TMEM134 ZNF227
BTAF1 ANTXR1 AAR2 NIPAL3 CD38 MBD3L1 ELN TMEM70 CNIH1 BMAL2 ARNT2 MAN2C1 DNAJC10 UBAP1 GEMIN2 DBT TMOD2 ERI3 TBC1D19 BBS2 SETD2 PLEKHO1 WDR46 ZNF155 CCT8
ZNF609 VEZF1 TRIM27 MMS22L APBB2 DOK4 NEDD8 POLE3 ZNF606 GNPDA2 LRRC37A3 POLR3D POU6F1 CDK11B CUL3 MCEMP1 RAD21 MRPL34 IL5RA PRPSAP1 STXBP4 RIC1 DMTF1 CLC HUNK
TUBD1 LYLDT1 NT5E SLC23A1 WWC1 PPFIBP2 SEPTIN2 KDM4A RARS1 FOXP1 RPL38 LRRC8C DFFA ING3 RIBC1 ZNF552 SMPD1 C1R TTC23 ZCWPW1 C1GALT1 IL16 LAGE3 MAPT HBS1L
ZBTB3 ZBTB38 C3AR1 CARD19 VAMP2 GPR88 SLC1A4 EYA3 THOC2 IGHV3-21 RBM4 HLTF TAF4 IGLV1-47 PARPBP STBD1 ZNF391 HJV NECTIN2 ABL2 CSGALNACT1 LAS1L ZNF776 SLC67A1 ZNF225
RAB34 GPS1 RWDD4 CHD2 SLC6A20 MDN1 GOLGA4 MMS19 ZNF540 EIF2S3 PHC3 POLD1 MIB1 CYP4V2 RAD23B SLC25A46 TMEM242 ABCF2 TP53BP2 TMX3 KIAA0232 HDAC4 TMEM14C JOSD1 NBPF26
ZNF33A PPP5D1P CCL25 DHRS13 EEA1 DENND1A CLCN6 ZNF670-ZNF695 IL7 XRRA1 ABHD3 HOMEZ ZNF281 SIGLEC6 ZNF418 TICAM2 NFATC3 TSTD3P ARHGEF9 ZNF451 PCNA CDYL2 FUBP3 RSBN1 TNFRSF8
FBH1 PROSER3 ZFP69B TAPBP KCTD4 PDGFA JAM2 ZNF808 SLC25A36 TEC ZPR1 STRADA ESRRA OSTF1 PRDX2 BTN3A3 PLK4 RPL29 NME4 ZNF197 FLYWCH2 SLC4A7 MROH8 TRIP11 ICAM3
LAMB2 TTC1 ZNF184 JMY ZNF518B ABCC10 HERC1 SLC14A2 VSX1 TOB2 SHB ACAT1 CEBPE MTERF3 FBRSL1 DKK2 CAPN14 GTF2A1 GBA2 MUC19 AUNIP COTL1 IFT122 YWHAB CPSF6
CAPZB GDPD5 SNUPN NDUFA9 IGHJ4 ZNF316 PLA2G4B RNF208 ARMC7 THG1L RPL19 RNGTT GABARAPL2 APH1A TMEM39A TLR9 FBXW8 EIF5 KLF7 MACO1 LRRC8B DBN1 STX3 PFN3 MAP1S
TNFRSF21 CDK14 MPHOSPH9 PARP1 EEF1E1-BLOC1S5 MEGF8 CCDC86 MPDU1 BCL2L12 SLC37A1 STK32C RMI2 MST1 SOX9 WIPI1 ALAS1 GANC DDX42 MTCH2 ZNF669 NFE2L2 FNIP1 ANKRD53 SGCB AMPD2
VAMP5 TSC22D1 ICAM4 TMEM256 RASAL1 SAMD15 ZMYM1 ANAPC15 MYO1A ELL FZD2 SLC2A9 GLIS2 RAC3 BPI CAPZA2 PCDH9 HIRIP3 LRRC8D LTB4R NUMB PPP1R13B LARGE1 RCHY1 GLRX3
MAL2 KDM2B STS POC1B-GALNT4 PARG FAM177A1 RPGRIP1L PTPN11 TFB1M ZNF749 ADSL WASHC4 SLC39A13 PIEZO1 IAH1 TTC17 RNF125 ILDR2 MUL1 RCOR2 PIK3C2B SYN1 INSR NCAPH2 NME6
AP2M1 IARS1 BRINP1 FKBP9 RAD51AP1 SEMA5B PRDX5 THAP10 PNPLA8 POR FZD3 PPP2R5A SLC35E3 ENDOG GPBP1L1 COL16A1 CCDC121 RASGRP2 ARK2N ZC3H18 RAPGEF6 SEC62 SHISA5 CAMP PPM1F
MAN2B1 CXCR3 ATG13 JCHAIN IFI44L NECAP2 CHCHD2 CD226 HIGD2B SUN2 AAMDC LEMD2 BAZ2B AP1S1 GTF2B TOP3B FFAR2 P2RX6 IGLV1-51 CHCHD7 CRIP3 GLB1L SELL STMN3 BRCC3
HIVEP3 PIGM NEDD8-MDP1 IL27RA H2AC21 CCL15-CCL14 GRIFIN DCUN1D5 ZPBP2 SLC9A1 EXOSC8 JAK1 ZNF385A TTLL6 ATP5F1E SP7 BRAP MFAP3 LPP AKTIP TWSG1 CACNB1 RRP8 COQ5 DOCK11
SAMD3 ULBP1 RAD51B TMEM232 AKNA ZNF598 STEAP1B HTR7 ZBED4 PLK3 ARID1B SLC25A14 UBN1 FBXW7 S100A2 GTF3C1 C21orf58 CDC6 NCKAP1L TRAJ32 YTHDF3 FLYWCH1 STING1 LBHD1 EPM2AIP1
SACK1D FEZ2 RPP40 SACK1F PRKCH BMPR1A PSMC5 LSM8 SP1 TRIP10 TJP3 ZFYVE9 TLR3 ENAM PIPOX CNN3 CAPRIN2 EMC3 TIMM17A IGHMBP2 CHRNE DENND4C MIDEAS MYO9A WBP1
